Disease: muscular dystrophy-dystroglycanopathy type C8
Species: Xenopus tropicalis
Database: Alliance of Genome Resources disease annotations
Description: A muscular dystrophy-dystroglycanopathy characterized by onset in childhood of a variable phrenotype that ranges from mild intellectual disability and gait abnormalities to asymptomatic that has material basis in homozygous or compound heterozygous mutation in the POMGNT2 gene on chromosome 3p22.1.
Identifier: DOID:0112382
Synonyms: Autosomal Recessive Limb-Girdle Muscular Dystrophy 24; Autosomal Recessive Limb-Girdle Muscular Dystrophy Type 24; LGMDR24; limb-girdle muscular dystrophy-dystroglycanopathy (type C8); MDDGC8; MUSCULAR DYSTROPHY-DYSTROGLYCANOPATHY (LIMB-GIRDLE), TYPE C, 8
Parent terms: is a autosomal recessive limb-girdle muscular dystrophy; is a muscular dystrophy-dystroglycanopathy
Evidence codes: IEA electronic annotation

Associated genes (1):
- pomgnt2 (protein O-linked mannose N-acetylglucosaminyltransferase 2 (beta 1,4-)): implicated via orthology, IEA based on POMGNT2 (Hsa)
